Organism: Sus scrofa
Source: Gene Ontology annotations
Aspect: cellular component
Evidence codes: IBA biological aspect of ancestor

Genes annotated directly (1):
- NDC1 (NDC1 transmembrane nucleoporin): part of, IBA

GO term: nuclear pore transmembrane ring
A subcomplex of the nuclear pore complex (NPC) that spans the nuclear membrane and anchors the NPC to the nuclear envelope. In S. cerevisiae, the transmembrane ring is composed of Pom152p, Pom34p, and Ndc1p. In vertebrates, it is composed of Gp210, Ndc1, and Pom121. Components are arranged in 8-fold symmetrical 'spokes' around the central transport channel. A single 'spoke', can be isolated and is sometime referred to as the Ndc1 complex.
Identifier: GO:0070762
Synonyms: NDC1 complex; NDC1 subcomplex
Parent terms: is a nuclear protein-containing complex; part of nuclear pore
